GO term: regulation of cellular response to very-low-density lipoprotein particle stimulus
Species: Canis lupus familiaris
Database: Gene Ontology annotations
Description: Any process that modulates the frequency, rate or extent of cellular response to very-low-density lipoprotein particle stimulus.
Identifier: GO:1905890
Synonyms: regulation of cellular response to VLDL particle stimulus
Parent terms: is a regulation of response to stimulus; is a regulation of cellular process
Regulates: regulates cellular response to very-low-density lipoprotein particle stimulus
Aspect: biological process
Evidence codes: IEA electronic annotation

Genes annotated directly (1):
- APOE (apolipoprotein E): involved in, IEA
